Organism: Danio rerio
Source: Alliance of Genome Resources disease annotations
Evidence codes: IEA electronic annotation

Associated genes (13):
- slc38a3a (solute carrier family 38 member 3a): marker via orthology, IEA based on Slc38a3 (Rno)
- runx2a (RUNX family transcription factor 2a): marker via orthology, IEA based on Runx2 (Rno)
- si:ch211-204c21.1 (si:ch211-204c21.1): marker via orthology, IEA based on Dab2 (Rno)
- edn1 (endothelin 1): implicated via orthology, IEA based on Edn1 (Rno)
- slc4a1b (solute carrier family 4 member 1b (Diego blood group)): marker via orthology, IEA based on Slc4a1 (Rno)
- rhcgl1 (Rh family, C glycoprotein, like 1): marker via orthology, IEA based on Rhcg (Rno)
- myh9b (myosin, heavy chain 9b, non-muscle): marker via orthology, IEA based on Myh9 (Rno)
- myh9a (myosin, heavy chain 9a, non-muscle): marker via orthology, IEA based on Myh9 (Rno)
- rhcga (Rh family C glycoprotein a): marker via orthology, IEA based on Rhcg (Rno)
- kcnj16a (potassium inwardly rectifying channel subfamily J member 16a): implicated via orthology, IEA based on Kcnj16 (Rno)
- rhcgb (Rh family C glycoprotein b): marker via orthology, IEA based on Rhcg (Rno)
- dab2 (DAB adaptor protein 2): marker via orthology, IEA based on Dab2 (Rno)
- slc4a1a (solute carrier family 4 member 1a (Diego blood group)): marker via orthology, IEA based on Slc4a1 (Rno)

Further genes annotated to more specific terms (21):
- zgc:113828 (zgc:113828)
- mt-nd6 (NADH dehydrogenase 6, mitochondrial)
- tsfm (Ts translation elongation factor, mitochondrial)
- bcs1l (BCS1 ubiquinol-cytochrome c reductase complex chaperone)
- iscub (iron-sulfur cluster assembly enzyme b)
- si:dkey-251i10.1 (si:dkey-251i10.1)
- slc25a4 (solute carrier family 25 member 4)
- serpina7 (serpin peptidase inhibitor, clade A (alpha-1 antiproteinase, antitrypsin), member 7)
- lyrm7 (LYR motif containing 7)
- dldh (dihydrolipoamide dehydrogenase)
- dlat (dihydrolipoamide S-acetyltransferase (E2 component of pyruvate dehydrogenase complex))
- suclg1 (succinate-CoA ligase GDP/ADP-forming subunit alph)
- pnpla8 (patatin-like phospholipase domain containing 8)
- pax4 (paired box 4)
- mrps16 (mitochondrial ribosomal protein S16)
- slc25a6 (solute carrier family 25 member 6)
- slc25a5 (solute carrier family 25 member 5)
- iscua (iron-sulfur cluster assembly enzyme a)
- mpc1 (mitochondrial pyruvate carrier 1)
- trmt5 (tRNA methyltransferase 5)
- pygl (phosphorylase, glycogen, liver)

Disease: metabolic acidosis
An acquired metabolic disease that characterized by excessive production of acid.
Identifier: DOID:0050758
Synonyms: metabolic acidoses
Parent terms: is a acquired metabolic disease; is a Acidoses
Child terms with annotated genes: diabetic ketoacidosis (3); lactic acidosis (18)
